Organism: Homo sapiens
Source: Harmonizome dataset HMDB Metabolites of Enzymes
Set type: metabolite
Association: protein-metabolite associations by manual literature curation
Measurement: association by literature curation

Genes (34):
- LIPC (lipase C, hepatic type)
- CPT2 (carnitine palmitoyltransferase 2)
- CETP (cholesteryl ester transfer protein)
- CPT1B (carnitine palmitoyltransferase 1B)
- SLC27A1 (solute carrier family 27 member 1)
- P4HB (prolyl 4-hydroxylase subunit beta)
- APOC3 (apolipoprotein C3)
- LIPA (lipase A, lysosomal acid type)
- DGAT1 (diacylglycerol O-acyltransferase 1)
- MOGAT2 (monoacylglycerol O-acyltransferase 2)
- APOE (apolipoprotein E)
- PNLIP (pancreatic lipase)
- MOGAT3 (monoacylglycerol O-acyltransferase 3)
- PNPLA3 (patatin like domain 3, 1-acylglycerol-3-phosphate O-acyltransferase)
- CD36 (CD36 molecule (CD36 blood group))
- DGAT2 (diacylglycerol O-acyltransferase 2)
- PNLIPRP1 (pancreatic lipase related protein 1)
- PLB1 (phospholipase B1)
- APOA4 (apolipoprotein A4)
- APOA1 (apolipoprotein A1)
- LPL (lipoprotein lipase)
- CEL (carboxyl ester lipase)
- LIPG (lipase G, endothelial type)
- MTTP (microsomal triglyceride transfer protein)
- APOB (apolipoprotein B)
- PNPLA4 (patatin like domain 4, phospholipase and triacylglycerol lipase)
- CPT1A (carnitine palmitoyltransferase 1A)
- CES1 (carboxylesterase 1)
- MGLL (monoglyceride lipase)
- APOA5 (apolipoprotein A5)
- PNLIPRP2 (pancreatic lipase related protein 2 (gene/pseudogene))
- MOGAT1 (monoacylglycerol O-acyltransferase 1)
- LIPE (lipase E, hormone sensitive type)
- LIPF (lipase F, gastric type)

Set: TG(18:0/20:4(8Z,11Z,14Z,17Z)/22:4(7Z,10Z,13Z,16Z))
Link: http://www.hmdb.ca/metabolites/HMDB45361
